microRNA set: ZNF800
Species: Homo sapiens
Database: miEAA, miRTarBase mature

microRNAs (50):
- hsa-let-7a-3p
- hsa-let-7b-3p
- hsa-let-7f-1-3p
- hsa-miR-101-3p
- hsa-miR-106b-5p
- hsa-miR-122b-5p
- hsa-miR-128-3p
- hsa-miR-1284
- hsa-miR-130a-3p
- hsa-miR-130b-3p
- hsa-miR-144-3p
- hsa-miR-153-5p
- hsa-miR-17-5p
- hsa-miR-19a-3p
- hsa-miR-19b-3p
- hsa-miR-20a-5p
- hsa-miR-20b-5p
- hsa-miR-216a-3p
- hsa-miR-27a-3p
- hsa-miR-27b-3p
- hsa-miR-300
- hsa-miR-301a-3p
- hsa-miR-301b-3p
- hsa-miR-3145-5p
- hsa-miR-330-3p
- hsa-miR-335-5p
- hsa-miR-3646
- hsa-miR-3662
- hsa-miR-3666
- hsa-miR-3680-5p
- hsa-miR-3681-3p
- hsa-miR-381-3p
- hsa-miR-4295
- hsa-miR-4326
- hsa-miR-4473
- hsa-miR-454-3p
- hsa-miR-4666a-3p
- hsa-miR-4671-3p
- hsa-miR-4680-5p
- hsa-miR-4803
- hsa-miR-513a-5p
- hsa-miR-518a-5p
- hsa-miR-519d-3p
- hsa-miR-519d-5p
- hsa-miR-527
- hsa-miR-6508-5p
- hsa-miR-6835-3p
- hsa-miR-8067
- hsa-miR-93-5p
- hsa-miR-98-3p
